Relations of Homo sapiens DTWD1 in curated interaction databases, through Pathway Commons

DTWD1 interacts with ACTA2 (BioGRID) [PMID 33961781]; APOA1 (BioGRID) [PMID 33961781]; APP (BioGRID) [PMID 21832049]; DAPK1 (BioGRID) [PMID 29513927]; GALM (BioGRID) [PMID 33961781]; HBA1 (BioGRID) [PMID 33961781]; HBA2 (BioGRID) [PMID 33961781]; HBB (BioGRID) [PMID 33961781]; HNF4A (BIND) [PMID 14988562]; HP (BioGRID) [PMID 33961781]; LY86 (BioGRID) [PMID 33961781]; MAD2L2 (IntAct/BioGRID) [PMID 29656893]; NUBP2 (BioGRID) [PMID 33961781]; SLC31A1 (BioGRID) [PMID 33961781]; SPACA1 (IntAct/BioGRID) [PMID 26186194, 28514442]; SPATA33 (BioGRID) [PMID 33961781].